Disease: immunodysregulation with variable immunodeficiency and autoimmunity
Species: Mus musculus
Database: Alliance of Genome Resources disease annotations
Description: An immune system disease characterized by variable manifestations ranging from immunodeficiency, including recurrent respiratory infections and chronic fungal or viral infections often associated with lymphopenia and hypogammaglobulinemia, to features of a primary immune regulatory disorder, including autoimmunity, autoinflammation, lymphoproliferation, systemic lupus erythematosus, and EBV-associated hemophagocytic lymphohistiocytosis, that has material basis in putative loss-of-function mutation in the IKZF2 gene on chromosome 2q34.
Identifier: DOID:0070797
Synonyms: IMDIA; immunodysregulation with variable immunodeficiency and autoimmunity
Parent terms: is a autosomal dominant disease; is a autosomal recessive disease; is a immune system disease
Evidence codes: IEA electronic annotation

Associated genes (1):
- Ikzf2 (IKAROS family zinc finger 2): implicated via orthology, IEA based on IKZF2 (Hsa)
